Islet Cell Tumor
Homo sapiens, Harmonizome dataset DisGeNET Gene-Disease Associations

A pancreatic cancer that is located_in the pancreatic islet cells. (Human Disease Ontology, DOID_1799)

Link: https://www.disgenet.org/browser/0/1/0/C0242363
Set type: disease
Association: gene-disease associations curated from genetic association studies
Measurement: genetic association by data aggregation from genome-wide association and other genetic association studies

Genes (103):
ABO, ACCS, ACSS2, AKT1, ANGPT2, ASCL1, ASS1, ATM, ATRX, AZIN2, BRCA2, C11orf65, CALCA, CCK, CD44, CDKN2A, CHGA, CHGB, CNPY2, CRH, CSF1, CXCR4, DAXX, DCLK1, DHCR24,
DLGAP1, EGFR, EIF2AK3, ELK3, EPHB1, F3, FFAR1, FGFR4, FZD4, GADL1, GAST, GCGR, GCM2, GH1, GHRH, GPR119, GPR151, GPRC6A, GRN, HSF1, IGF2, INA, INSM1, KIT, KRAS,
KRT19, LGR6, LILRB1, LPAR3, MEN1, MRGPRX1, MRGPRX3, MRGPRX4, MTOR, MUC1, NEUROD1, NEUROG3, NFKB1, OXER1, PAX8, PCNA, PCSK1, PCYT1A, PDX1, PGR, PLA2G15, POMC, PPY, PTEN, PTH,
PTPA, PYGM, RET, SDHA, SDHB, SEA, SEMA3A, SLC2A1, SLC2A2, SLC2A3, SLC6A2, SMAD4, SST, SSTR2, SSTR4, SSTR5, STK11, STK33, STMN1, TFE3, THBD, TP53, TSC1, TTR, TYMS,
UCHL1, VEGFA, VPS51
